Organism: Caenorhabditis elegans
Source: Alliance of Genome Resources curated wild-type expression

Genes expressed here (3):
- egl-18 (Putative transcription factor egl-18): (Nematoda Life Stage, in situ reporter) PMID:11532911
- elt-6 (Transcription factor elt-6): (Nematoda Life Stage, in situ reporter) PMID:11532911
- ten-1 (EGF-like domain-containing protein;Teneurin-1;Tox-GHH domain-containing protein): (Nematoda Life Stage, in situ reporter) PMID:15936327

Structure: ABprppaapaa
embryonic cell
Identifier: WBbt:0005941
Parent terms: is a apoptotic cell; is a embryonic cell
